CHUK-NFKB2-REL-IKBKG-SPAG9-NFKB1-NFKBIE-COPB2-TNIP1-NFKBIA-RELA-TNIP2 complex
Homo sapiens, Harmonizome dataset CORUM Protein Complexes

Link: http://mips.helmholtz-muenchen.de/genre/proj/corum/complexdetails.html?id=5230
Set type: protein complex
Association: protein-protein complex associations from curated complexes
Measurement: association by literature curation

Genes (12):
NFKB2, CHUK, SPAG9, TNIP2, IKBKG, NFKB1, REL, RELA, NFKBIA, COPB2, TNIP1, NFKBIE
